Organism: Homo sapiens
Source: ChEA3 tissue library, endocrine glands
Content: genes co-expressed with the factor in samples of this tissue

Co-expressed genes (300):
SLC30A7, DCUN1D3, ZNF121, NEUROD1, SOX11, SLC13A5, HINFP, PAQR8, NMD3, INPP5F, ZNF280B, ARID3A, NABP1, ZC3H8, SENP5, METTL2A, BROX, RNF152, LRRC69, SLC24A2, NPM1P40, MRPS23, ETNK1, DAAM1, RP11-154D6.2,
ZC3HAV1, VN2R3P, RAB2B, C5orf63, MOB1AP1, BTBD9, KCNJ3, FAM90A16, RP11-628J14.1, CTD-2320J21.1, ZNF3, KRTAP19-6, MED19, HNRNPA1P54, MRGPRD, ME2, CYCSP41, ZNF333, RP11-427E4.1, RP11-342F21.1, HMGB3P27, RP11-746P2.6, SIX3, RP11-486E2.1, RPS2P25,
RP11-275O18.1, MIX23, HNRNPMP2, RP11-561N12.8, RP11-555K2.2, ANKLE2, FANCD2, RCBTB2P1, GABRA3, RP11-360A9.3, GREM1, RP11-533K9.3, RP11-122C5.2, RP11-355I22.8, AP000860.2, OR6X1, NDUFA5P9, RP11-68L18.2, RP11-703P11.1, AC009518.2, OR6S1, RP11-304C12.4, OR13K1P, NEUROD2, SLC4A1APP2,
RP11-22C8.1, ELOCP21, RP11-447H19.2, MTND4P8, CYP2C44, RP11-476J6.1, RBM11P1, KB-1433G4.1, SCIN, RP11-506K19.2, CXCL1P1, RP11-559N14.6, MTCYBP20, RP11-464I4.1, GNAQ, RP11-72M10.8, PTGR3, KLLN, OR1E3, SEZ6, RP11-77B22.1, RP11-45J1.1, RP11-580J4.1, CYLC1, RCC2P3,
NOTCH2P1, RPS6KA5, RP11-12N13.1, CTA-369K23.1, SLC29A4P1, OR5B21, PGBD4, OR9L1P, MTND3P7, DGKB, VN1R17P, CYCSP17, RP11-293F5.8, RP11-758G22.1, RP11-349A22.3, RP11-98D18.7, RP11-638O6.1, HSPA8P17, TOX4, RP11-164A6.1, RP11-474C8.3, RP11-167P22.5, TAAR2, RP11-362A1.2, RP11-642E20.3,
AC006326.3, RPS17P8, RP11-455J15.1, RP11-726G23.3, RP11-228G3.1, PPM1N, HNRNPDLP1, NATP, RP11-196D18.2, LARP7P4, RP4-552O12.1, CTB-161J7.1, RP11-642E20.2, ZNF519P1, TFAP2D, AC062022.1, MTCO3P10, PHKBP1, CTD-2160D9.1, SIAH1P1, VN1R74P, NOVA1, HES3, MSR1, RAB28P3,
AC092646.1, CENPUP1, ARF1P1, ZNF788P, OR7E18P, CYCSP20, BECN1P2, MTND4P17, XPNPEP3, SLC16A14P1, OR7H1P, SFTPA3P, KRTAP11-1, OR10AF1P, HMGN1P20, IGHVIII-44, RP11-848D3.4, RP11-42L13.3, MTATP6P31, CYCSP32, PARD6B, RP4-800O15.3, RP11-1217F2.18, TRIM64C, RP11-247I13.6,
RP3-406C18.1, AP000641.1, PIGCP2, RPS15AP3, UBE2V1P5, RP11-463J7.3, TIMM50, RP11-159H10.4, PRRT2, GCSHP2, AL133247.3, RP11-286H14.1, AC124944.4, RRM2P4, RP11-448N11.1, BOLA3P2, RP11-5O23.1, C20orf173, RP4-666O22.3, LACTBL1, CTD-2151A2.2, MTND1P4, HMGN1P19, PTCD2P1, OR4K12P,
OR10H2, RP11-90K18.1, SEC63P2, RP5-996D20.3, OR5B19P, IMP3P1, RP11-368M16.5, SLITRK5, OR4K16P, MTATP6P9, OR4C48P, MTND1P33, RARRES2P3, RP11-12N13.2, TFAMP2, MTATP6P14, RP11-157L3.3, MTND4P1, RP11-12D5.2, RPS7P2, OR4C9P, AC016908.1, CTD-2151A2.3, MRPS33P4, HSPE1P12,
RP11-366M4.2, SCLY, CCNT2P1, FAM177A1P1, RP11-715F3.1, RP11-158O16.1, RP13-977E11.1, RP11-548K12.12, HCFC2P1, AC114755.3, AC016561.1, CARS1P1, RP11-313I2.6, AC002069.6, FAM161A, OR11H6, RP11-205M3.1, RP11-282M24.1, OR11I1P, AP006288.1, CTB-47B8.4, RP11-1033H12.3, RP11-769N22.2, RP11-7G12.2, AP000438.4,
RP11-485O14.1, RP4-724P12.1, OR10J7P, FKBP4P7, OR10B1P, CT45A8, IFNA6, RP11-457D20.1, SSU72L2, CT45A9, KRTAP20-3, RP11-813B8.1, RP11-63K6.5, AC139712.1, AC152010.1, TCEAL4P1, MC3R, AP000889.2, RP11-510I6.3, AC062016.3, BNIP3P38, RP11-552E4.5, OR5J1P, RP11-56P9.6, FMO11P,
KLF3P2, RP11-446P9.1, PRNT, KRTAP21-3, MTCO1P9, RP11-378I6.3, RP11-424E7.3, FUNDC2P3, CRB1, OR2Y1, BECN2, RP3-474G15.1, RP11-321L2.3, OR4K11P, RP11-226P1.1, RP11-568G20.2, RP11-554D14.1, RP11-529G21.3, RP11-325O24.5, OR2W5, RP11-93B21.1, SHOX, RP1-31B8.1, RP11-846F4.11, HOXD12

Transcription factor: DR1 (down-regulator of transcription 1)
